GO term: hemoglobin complex
Species: Sus scrofa
Database: Gene Ontology annotations
Description: An iron-containing, oxygen carrying complex. In vertebrates it is made up of two pairs of associated globin polypeptide chains, each chain carrying a noncovalently bound heme prosthetic group.
Identifier: GO:0005833
Synonyms: haemoglobin complex
Parent terms: is a protein-containing complex; part of cytosol
Aspect: cellular component
Evidence codes: IBA biological aspect of ancestor; IEA electronic annotation

Genes annotated directly (1):
- A0A287BS91: part of, IBA

Genes annotated directly: part of, IEA; IBA (10):
- F1RII5
- HBA
- HBB (hemoglobin, beta)
- HBE1 (hemoglobin subunit epsilon 1)
- HBM (hemoglobin subunit mu)
- HBQ1 (hemoglobin subunit theta 1)
- HBZ (hemoglobin subunit zeta)
- LOC110259958 (hemoglobin subunit alpha)
- P02009
- P04246
